# Cholecystitis

Organism: Homo sapiens
Source: Enrichr library DisGeNET
Set type: genes associated with a disease
Resource: https://www.disgenet.org

Genes (18):
- BPGM (bisphosphoglycerate mutase)
- GDF2 (growth differentiation factor 2)
- SMAD4 (SMAD family member 4)
- ACVRL1 (activin A receptor like type 1)
- PSCA (prostate stem cell antigen)
- HK1 (hexokinase 1)
- VEGFA (vascular endothelial growth factor A)
- TP53 (tumor protein p53)
- CXCL16 (C-X-C motif chemokine ligand 16)
- GPI (glucose-6-phosphate isomerase)
- GPT (glutamic--pyruvic transaminase)
- ARSA (arylsulfatase A)
- PKLR (pyruvate kinase L/R)
- CLDN2 (claudin 2)
- ABCB4 (ATP binding cassette subfamily B member 4)
- ALDOA (aldolase, fructose-bisphosphate A)
- ENG (endoglin)
- TPI1 (triosephosphate isomerase 1)
